# morphogenesis of a branching epithelium

Organism: Mus musculus
Source: miEAA, miRPathDB GO Biological process mature

microRNAs (7):
mmu-miR-135b-5p, mmu-miR-142a-5p, mmu-miR-503-5p, mmu-miR-582-5p, mmu-miR-23b-3p, mmu-miR-135a-5p, mmu-miR-532-5p
